Organism: Homo sapiens
Source: ChEA3 tissue library, innate immunity
Content: genes co-expressed with the factor in samples of this tissue

Co-expressed genes (300):
PCDHGB2, CSNK1A1P1, AC006987.4, RP11-507M3.1, SPATA2P1, DNAJB7, SLC10A1, GPR4, TTN, TTPA, ZNF570, RP13-198D9.4, AL356289.1, BEND3P1, RP1-223H12.5, LRRC56, STPG2, MTCO1P56, RP11-552J9.1, RP11-348M3.6, XTBD1P2, OR4K2, CTD-3093B17.2, RP11-652G5.2, PRSS2,
RP11-73M18.11, RP11-59H7.1, RP3-455H14.1, TEX13D, KIF4CP, PRSS55, AC013470.8, CTB-2L9.1, AGGF1P10, RPL17P37, CTC-505O3.1, RP11-363I22.3, HMGN1P8, IGLV3-12, RP11-451O13.1, RP11-640N20.1, CABP5, IGLV3-1, PRDM12, KRT18P41, PGM5P4, RP11-804F13.2, RP11-294O2.1, MAST3, HNF1B,
RP11-266L9.3, CH17-125A10.1, DCHS2, RP11-755J8.1, DMRTC2, UBE2D3P2, RP11-289I10.2, C9orf43, HHIPL1, RP11-212P7.1, BCL6B, MTMR8, FAM194C, RP11-98J23.1, RP11-401N16.2, TRIM62, SLC6A16, ZNF616, EEF1B2P1, RP11-38C17.1, RPL13AP23, PRSS1, RP11-114F3.2, PIGY, SLC25A42,
KRT42P, RTTN, SPDYE9, SLC9B1, CCDC148, WDR5B, EGF, POM121L1P, PCDHGC5, DGKG, APOM, ANGPTL1, MRPS21P9, PATE4, DUX4L19, RP3-472M2.2, ADCY10, CFAP206, SULT2B1, SPDYE11, PALB2, CADPS2, PMP2, DSCAML1, UBA52P7,
RP11-6B6.3, RP11-345J4.6, RP11-192C21.1, AC092933.4, ACTR5, CYP3A7, KLHL11, PABPC1P1, IGLC1, GPR75, ITSN2, GYPE, G6PC2, PRAMENP, RP11-727F15.14, RP11-175P13.3, RP11-167N24.3, ZNF138, ZNF382, PCDHGB1, DOC2GP, IGHV3-74, TLR10, LPO, SIGLEC8,
LEO1, MKX, DUSP8P5, RPL30P14, BMS1P7, ASB15, TBC1D27P, ECT2L, RP11-1012A1.4, GLUD1P3, HMGN1P10, AC005300.5, SPDYE21, C16orf82, LIN9, HNRNPA1P3, TXK, PALMD, RP11-216M21.1, TSPAN31, FCRL3, CHP2, XKR5, SMIM15, SPATA21,
CMC4, IGHJ6, ACYP1, LBHD1, SULT1C5P, ADAMTSL2, TMPRSS7, RP11-2J18.1, H1-12P, AC092106.1, RP11-333E13.2, RGS22, ZSCAN22, TRBJ2-2P, PFN4, CHIAP2, TP53I11, FTLP10, A2ML1, ZNF574, SLC5A12, OR4F13P, RP3-449O17.1, EEF1AKMT2, RP11-255H23.2,
RP11-613M5.2, AC004980.8, COL4A4, PCSK7, VWA2, DUX4L17, IGLC5, AC010287.1, PIDD1, AC107081.1, ADAM29, RP11-277P12.6, CD79A, SCNN1G, RP11-347H15.3, RP11-655M14.14, BUB1P1, AC091813.2, GS1-388B5.6, TRBVA, MYCLP2, PRY2, PRY, RP11-98L12.2, OR7E21P,
GNAT3, PTP4A1P3, RP11-627D16.2, ASIC5, RP4-758J24.4, ADAM18, DYNLL1P4, AC000041.10, TRBJ2-6, RP11-321E2.2, RFPL4AP6, RP11-791G16.2, IGHV2-70, TUBB8P1, PHB1P15, AL008723.1, ATP5MC1P3, NT5C1B, IGHJ3P, RFPL2, RP11-730B22.1, POMT1, CES1P2, PMS2P11, RP11-102M11.1,
RIMKLBP1, MS4A1, RP11-577H5.1, CCDC13, RP11-1036F1.1, P2RX5-TAX1BP3, IGKV2-29, RPL7P21, RP11-241F15.3, MRPL53P1, FAM182B, NEURL1, TARS2, AGMAT, SPDYE18, BANF1P3, FLT4, FADS6, IDSP1, RP11-254B13.4, RPL21P120, KCNQ5, TUBA4B, MGAT4EP, RP11-432M8.2,
MAP4K1, ARL17A, AP003068.18, SLC22A14, FAM153B, ADAMTSL5, FAM106A, LRRC37A9P, H2BC19P, RP11-432M8.5, IGLL5, AACSP1, RP11-809N15.3, TTC16, LRRC18, PHB1P6, RP11-52I18.1, RBPMS, LCN8, ADAM5, EGFL6, PIGO, FANCD2P2, ADCY10P1, MMS19,
MPIG6B, LINC01347, DUX4L26, FAM209B, WDCP, RPL7AP26, PALM2AKAP2, DLX6, TERF1, SLC30A2, WNT16, FAAHP1, SLC38A3, PBOV1, SLC22A25, CTA-276O3.4, RPL7L1P10, PRUNE1, GGNBP1, BHMT, MTRNR2L5, KBTBD12, CYP8B1, MTND4LP30, HYLS1

Transcription factor: DUX4 (double homeobox 4)
